GO term: telethonin binding
Species: Mus musculus
Database: Gene Ontology annotations
Description: Binding to telethonin, a protein found in the Z disc of striated muscle and which is a substrate of the titin kinase.
Identifier: GO:0031433
Parent terms: is a cytoskeletal protein binding
Aspect: molecular function
Evidence codes: IEA electronic annotation; IPI physical interaction; ISO sequence orthology

Genes annotated directly (5):
- Bmp10 (bone morphogenetic protein 10): enables, IEA; ISO
- Csrp3 (cysteine and glycine-rich protein 3): enables, IPI with Tcap PMID:12507422; IEA; ISO
- Kcne1 (potassium voltage-gated channel, Isk-related subfamily, member 1): enables, IEA; ISO
- Myoz2 (myozenin 2): enables, IEA; ISO
- Ttn (titin): enables, ISO
